Diabetic Polyneuropathies
Homo sapiens, DisGeNET, all sources

UMLS: C0271680
Class: Disease or Syndrome

Score 0.3 or more (14):
CASP3 CAT CHRM2 GRM5 HGF INSR LEPR MME MMP2 MMP9 NTF3 SGK1 TGFB1 TLR4

Score below 0.1, mostly text-mined (28):
VEGFA, PARP1, AGER, AKT1, CYBA, ACE, PTK2B, GNB3, IGF1, IGFBP4, KCNJ11, MTHFR, PAEP, PTEN, MOK, RENBP, SOD2, SOD3, TKT, RCBTB1, EHMT1, GOLGA6A, MIRLET7I, MIR128-1, MIR146A,
MIR27A, MIR499A, MDNS
